Gene set: HL-60
Species: Homo sapiens
Database: Harmonizome dataset Sanger Dependency Map Cancer Cell Line Proteomics
Description: HL-60 is a cell line which is the bearer of human acute myeloid leukemia established from the peripheral blood of a 35-year-old woman with acute myeloid leukemia (AML FAB M2) in 1976.. Human acute myeloid leukemia established from the peripheral blood of a 35-year-old woman with acute myeloid leukemia (AML FAB M2) in 1976. (Experimental Factor Ontology, EFO_0002793)
Link: https://cellmodelpassports.sanger.ac.uk/passports/SIDM00829
Set type: cell line
Association: gene-cell line associations by differential expression of genes across cell lines
Measurement: protein expression by mass spectrometry

Higher abundance (100):
TDRD3, PDCD2L, MAPK14, DPH2, RPL6, VAMP8, PSMD12, CPSF1, ARPC4, GNPDA1, PPP6C, PSMG2, EXOC4, GNL1, NXN, DRG1, LOC102723922, TECPR2, LYZ, PSMD3, PCSK6, PSTPIP2, RPL7, PLEKHO2, ARPC3,
NOC4L, PSMG1, RPL7A, PRMT1, SYMPK, ATG7, ARPC2, HSP90AA4P, AIMP2, PFKFB3, THOC5, SERPINB10, BRCC3, PSMD6, WDR62, SLC25A10, CLASP1, CDC42EP4, GCA, RPS9, NELFB, RPL3, MDN1, CAB39, PUS1,
ABCE1, RPL36, TRAPPC4, UBL5, DDX10, GRIPAP1, TRMT2A, EIF3L, ACTR2, LIG4, POMP, TTF2, RPF2, GTF2E1, LAMTOR3, MYLK, METTL1, KHDRBS3, EIF4A1, NUCB1, GMPPA, ABCB10, CDC23, MBD1, PFKL,
SKIC3, SFSWAP, THOC2, CWC22, RPL35A, SMCHD1, ZNF292, VPS29, HNRNPA1, EP400, ARL8A, RPS7, STX6, ELP3, PLD2, CTSG, HSD17B11, CAT, ARL8B, DHX33, AFG2A, DDX28, AP1G1, EEF1E1, TRIP4

Lower abundance (99):
- AFF2 (ALF transcription elongation factor 2)
- ANKZF1 (ankyrin repeat and zinc finger peptidyl tRNA hydrolase 1)
- ARAP1 (ArfGAP with RhoGAP domain, ankyrin repeat and PH domain 1)
- ARFIP1 (ARF interacting protein 1)
- ARID2 (AT-rich interaction domain 2)
- ATRX (ATRX chromatin remodeler)
- CBX5 (chromobox 5)
- CCDC171 (coiled-coil domain containing 171)
- CCS (copper chaperone for superoxide dismutase)
- CDK4 (cyclin dependent kinase 4)
- CELF1 (CUGBP Elav-like family member 1)
- CHTOP (chromatin target of PRMT1)
- COPS7A (COP9 signalosome subunit 7A)
- COX5A (cytochrome c oxidase subunit 5A)
- CSTF2T (cleavage stimulation factor subunit 2 tau variant)
- DDX47 (DEAD-box helicase 47)
- DIABLO (diablo IAP-binding mitochondrial protein)
- DIDO1 (death inducer-obliterator 1)
- DLST (dihydrolipoamide S-succinyltransferase)
- ENAH (ENAH actin regulator)
- ENTPD1 (ectonucleoside triphosphate diphosphohydrolase 1)
- ERN2 (endoplasmic reticulum to nucleus signaling 2)
- FBLL1 (fibrillarin like rRNA 2'-O-methyltransferase 1)
- FLOT1 (flotillin 1)
- GNB2 (G protein subunit beta 2)
- GSPT2 (G1 to S phase transition 2)
- HAGH (hydroxyacylglutathione hydrolase)
- HAS1 (hyaluronan synthase 1)
- HNRNPA0 (heterogeneous nuclear ribonucleoprotein A0)
- HNRNPA2B1 (heterogeneous nuclear ribonucleoprotein A2/B1)
- HNRNPC (heterogeneous nuclear ribonucleoprotein C)
- HNRNPH1 (heterogeneous nuclear ribonucleoprotein H1)
- HNRNPH3 (heterogeneous nuclear ribonucleoprotein H3)
- ILF3 (interleukin enhancer binding factor 3)
- ISCA2 (iron-sulfur cluster assembly 2)
- ISCU (iron-sulfur cluster assembly enzyme)
- KIF2A (kinesin family member 2A)
- LEMD3 (LEM domain containing 3)
- LMF2 (lipase maturation factor 2)
- LOC102724978
- LRRC34 (leucine rich repeat containing 34)
- LSM3 (LSM3 homolog, U6 small nuclear RNA and mRNA degradation associated)
- LYRM7 (LYR motif containing 7)
- MAN2C1 (mannosidase alpha class 2C member 1)
- MANF (mesencephalic astrocyte derived neurotrophic factor)
- MAP7D1 (MAP7 domain containing 1)
- MAPT (microtubule associated protein tau)
- MARCKSL1 (MARCKS like 1)
- MCFD2 (multiple coagulation factor deficiency 2, ER cargo receptor complex subunit)
- MRPL12 (mitochondrial ribosomal protein L12)
- MRPL27 (mitochondrial ribosomal protein L27)
- MRPL53 (mitochondrial ribosomal protein L53)
- MRPS16 (mitochondrial ribosomal protein S16)
- MRPS25 (mitochondrial ribosomal protein S25)
- MSL1 (MSL complex subunit 1)
- MVP (major vault protein)
- NDUFB11 (NADH:ubiquinone oxidoreductase subunit B11)
- NFIC (nuclear factor I C)
- NUP43 (nucleoporin 43)
- OGDH (oxoglutarate dehydrogenase)
- OXA1L (OXA1L mitochondrial inner membrane insertase)
- PGRMC1 (progesterone receptor membrane component 1)
- PGRMC2 (progesterone receptor membrane component 2)
- PHF23 (PHD finger protein 23)
- PTP4A2 (protein tyrosine phosphatase 4A2)
- PUM1 (pumilio RNA binding family member 1)
- RAB33B (RAB33B, member RAS oncogene family)
- RAB3GAP1 (RAB3 GTPase activating protein catalytic subunit 1)
- RABL3 (RAB, member of RAS oncogene family like 3)
- RALA (RAS like proto-oncogene A)
- RALYL (RALY RNA binding protein like)
- RAPGEF2 (Rap guanine nucleotide exchange factor 2)
- RBM14 (RNA binding motif protein 14)
- RBM22 (RNA binding motif protein 22)
- RBM25 (RNA binding motif protein 25)
- RBM27 (RNA binding motif protein 27)
- RPS29 (ribosomal protein S29)
- SAFB (scaffold attachment factor B)
- SAFB2 (scaffold attachment factor B2)
- SAMD1 (sterile alpha motif domain containing 1)
- SART1 (spliceosome associated factor 1, recruiter of U4/U6.U5 tri-snRNP)
- SNRPE (small nuclear ribonucleoprotein polypeptide E)
- SNW1 (SNW domain containing 1)
- SON (SON DNA and RNA binding protein)
- SRSF10 (serine and arginine rich splicing factor 10)
- SRSF3 (serine and arginine rich splicing factor 3)
- STAU1 (staufen double-stranded RNA binding protein 1)
- SUGP2 (SURP and G-patch domain containing 2)
- TMED7 (transmembrane p24 trafficking protein 7)
- TMEM41B (transmembrane protein 41B)
- TOR1AIP2 (torsin 1A interacting protein 2)
- TRRAP (transformation/transcription domain associated protein)
- TUBB6 (tubulin beta 6 class V)
- TUBB8 (tubulin beta 8 class VIII)
- USP39 (ubiquitin specific peptidase 39)
- VDAC1 (voltage dependent anion channel 1)
- VNN1 (vanin 1)
- YLPM1 (YLP motif containing 1)
- ZCCHC9 (zinc finger CCHC-type containing 9)
